Organism: Homo sapiens
Source: Harmonizome dataset PFOCR Pathway Figure Associations 2024
Set type: pathway
Association: protein-pathway associations extracted from figures in published literature
Measurement: association by literature curation

Genes (10):
AR, BAD, CTNNB1, ERBB2, ERBB3, GRB2, GSK3B, JUN, MDM2, SHE

Set: PMC1502396__F1
The interaction between the AR and the ErbB/MAPK pathway (Pathway Figure Optical Character Recognition, )
Study: PMC1502396
Link: https://pfocr.wikipathways.org/figures/PMC1502396__F1.html
